Organism: Drosophila melanogaster
Source: Alliance of Genome Resources disease annotations
Evidence codes: IEA electronic annotation

Associated genes (14):
- HisT (Histamine transporter): implicated via orthology, IEA based on Flvcr1 (Mmu)
- RpL5 (Ribosomal protein L5): implicated via orthology, IEA based on rpl5a (Dre)
- RpS20 (Ribosomal protein S20): implicated via orthology, IEA based on RPS20 (Sce)
- sta (stubarista): implicated via orthology, IEA based on Rpsa (Mmu)
- RpL35A (Ribosomal protein L35A): implicated via orthology, IEA based on RPL33A (Sce)
- RpS19a (Ribosomal protein S19a): implicated via orthology, IEA based on RPS19 (Hsa), rps19 (Dre)
- RpL11 (Ribosomal protein L11): implicated via orthology, IEA based on rpl11 (Dre)
- RpL18 (Ribosomal protein L18): implicated via orthology, IEA based on rpl18 (Dre)
- RpS26 (Ribosomal protein S26): implicated, CEA (TI{TI}RpS26<cKO>) PMID:33495632
- RpS19b (Ribosomal protein S19b): implicated via orthology, IEA based on RPS19 (Hsa), rps19 (Dre)
- RpL8 (Ribosomal protein L8): implicated via orthology, IEA based on RPL2A (Sce), RPL2B (Sce)
- RpS24 (Ribosomal protein S24): implicated via orthology, IEA based on rps24 (Dre)
- RpS17 (Ribosomal protein S17): implicated via orthology, IEA based on zgc:114188 (Dre)
- CG10286 (uncharacterized protein): implicated via orthology, IEA based on HEATR3 (Hsa), SYO1 (Sce)

Further genes annotated to more specific terms (15):
CG14543 RpL15 RpL26 RpL27 RpL35 RpS10a RpS10b RpS15Aa RpS15Ab RpS27 RpS28-like RpS28a RpS28b RpS29 RpS7

Disease: Diamond-Blackfan anemia
A pure red-cell aplasia that is characterized by anemia (low red blood cell counts) with decreased erythroid progenitors in the bone marrow and has material basis insufficient levels of red blood cells due to bone marrow dysfunction.
Identifier: DOID:1339
Synonyms: Aase syndrome; BDS; Blackfan Diamond disease; Blackfan Diamond syndrome; chronic congenital agenerative anemia; chronic congenital aregenerative anemia
Parent terms: is a pure red-cell aplasia
Child terms with annotated genes: Diamond-Blackfan anemia 7 (1); Diamond-Blackfan anemia 6 (1); Diamond-Blackfan anemia 17 (1); Diamond-Blackfan anemia 8 (1); Diamond-Blackfan anemia 12 (1); Diamond-Blackfan anemia 5 (1); Diamond-Blackfan anemia 9 (2); Diamond-Blackfan anemia 19 (1); Diamond-Blackfan anemia 3 (1); Diamond-Blackfan anemia 10 (1); Diamond-Blackfan anemia 13 (1); Diamond-Blackfan anemia 4 (1); Diamond-Blackfan anemia 20 (2); Diamond-Blackfan anemia 11 (1); Diamond-Blackfan anemia 16 (1); Diamond-Blackfan anemia 15 with mandibulofacial dysostosis (3); Diamond-Blackfan anemia 1 (2); Diamond-Blackfan anemia 18 (1); Diamond-Blackfan anemia 14 with mandibulofacial dysostosis (1)
